# Kearns Sayre syndrome

Organism: Homo sapiens
Source: Enrichr library Rare Diseases GeneRIF ARCHS4 Predictions
Set type: genes associated with a disease
Resource: https://www.ncbi.nlm.nih.gov/gene/about-generif

Genes (200):
CA3, MBP, RYR1, AMPD1, APOBEC2, TNNT1, SCN4A, COPZ2, OBSCN, SMPX, SMCO1, ACTN2, NRAP, KLHL41, ADPRHL1, HSPB7, MYBPC2, SYNPO, PDLIM3, RBM24, FYCO1, CORO6, ART1, SYPL2, MYLK2,
TMOD4, NEB, ZCCHC24, RPL3L, TNNC2, HAPLN2, ASB2, PROB1, CH17-472G23.4, PPP1R3A, PTP4A3, CACNA1S, MYL1, LRRC2, MYOM2, KIF13A, ATP2A2, SEPTIN4, SETD7, YIPF7, PRKAG3, NMRK2, FITM1, FBXO40, PRKACA,
FHL1, TRDN, MYOT, KLHL38, CASQ1, LRRC14B, CASQ2, SCN1B, PYGM, ALPK3, HSPB6, SPEG, SMYD1, HRC, COX6A2, SH3BGR, LPAR1, TOM1L2, CARNS1, MYH7, OGDH, GPD1L, YBX3, CERCAM, RP11-766F14.2,
ABCA2, MYPN, PLPP7, UCP3, ENO3, ZBTB47, PDE4DIP, UNC45B, TNNI2, ADSS1, XIRP2, DUSP29, PADI2, HJV, STYXL2, MOG, FBN1, RPL7P3, CFL2, LDB3, CACNG1, UBR3, TMEM235, DBNDD2, ANKRD23,
TCAP, SLC41A1, FABP3, PPP1R3C, LMO7, C10orf71, NEK7, KIF1C, PERM1, OPTN, GREM1, FHL3, DUSP13B, PPDPFL, SMTNL1, NACC2, PTGDS, PEBP4, MYOM3, ACTA1, TPM2, SEMA6C, CMYA5, SNTA1, MYBPC1,
MYF6, SLN, PACSIN3, COQ8A, MYADML2, SVIL, SMTNL2, BTBD1, SGCG, DHRS7C, DCAF6, MYO18A, MYOZ2, MAP6D1, TXLNB, NT5C1A, CHADL, HHATL, SLC25A4, ERMN, MYH2, PLP1, MAP4, PGM1, SAMD4A,
PDE1C, USP13, MFN2, CSRP3, CKM, CDK18, NFIX, STAC3, PGAM2, LRRC39, TNNT3, LMOD2, CRYAB, AGL, TNNC1, CKMT2, HSPB8, DKK3, RHOQ, ACTN3, DES, ANKRD2, TMEM38A, CAND2, S100A1,
MYOZ1, ATP2A1, SHISA4, TRIM54, MYOM1, KLHL31, SYNM, SRL, FSTL1, KCNJ12, CNP, NFE2L1, CLIC5, SGCA, MYL3, AC013461.1, KLHL40, ASB10, JPH2, EFEMP2, ATP2B4, TMEM52, FBP2, BIN1, FXYD1
